GOMF_SERINE_HYDROLASE_ACTIVITY
Homo sapiens, MSigDB 2026.2.Hs, GO molecular function

serine hydrolase activity

Exact source: GO:0017171

Members (203):
RHBDL1, KLKB1, TYSND1, TMPRSS12, CELA3A, PCSK9, PLA2G6, PROC, DPP4, PRSS33, OVCH2, MMP9, PRSS36, CFB, CTSS, DPP7, ACE, CFI, KLK7, KLK5, RHBDD2, CELA2A, KLK13, CPD, PRSS47P,
RBBP9, NAALAD2, CLPP, RHBDL3, PRSS38, MMP1, RHBDL2, F3, UBAC2, FURIN, PRSS3, RELN, TMPRSS11A, HP, APEH, PRSS1, TMPRSS6, AADAC, PRSS23, ELANE, PRSS12, PRSS29P, TPSG1, TMPRSS11F, F11,
MMP8, MMP7, PRRG2, SCPEP1, CORIN, MMP13, PRRG4, NCEH1, ST14, PRSS54, TMPRSS11E, PRSS3P2, PLG, PRCP, CTSA, PLAU, PRSS21, CELA1, BMP1, TLL2, TMPRSS5, ADAM8, TMPRSS3, KLK12, KLK14,
C1RL, PRSS41, RBP3, GZMK, KLK3, LONP1, PRSS2, MMP3, DPP6, PCSK4, IMMP2L, PRSS16, C1S, TPSD1, MMP10, PRSS50, PRSS22, CTRB2, KLK1, CMA1, ACOT2, PRSS58, C1R, CTRC, HPR,
GZMB, TLL1, KLK2, LPA, TMPRSS2, PRSS51, MMP12, TPSAB1, HTRA1, FAM111A, PRSS53, OVCH1, FAP, HTRA4, ACHE, CTSK, TMPRSS11B, BPHL, PRSS57, HPN, TPP1, CELA2B, PCSK2, TMPRSS15, PRRG1,
GZMH, F2, TMPRSS9, CTRL, GZMA, ENDOU, C2, TPP2, CTSH, DPP10, DAG1, PCSK7, PREPL, HTRA2, KLK4, DPP9, TMPRSS4, MMP19, CPVL, F10, PRTN3, F12, LONP2, PCSK5, DPP8,
PROZ, TMPRSS7, MASP1, PRSS56, PRSS27, PARL, RHBDD1, F9, PRSS55, KLK8, RHBDD3, ACR, TMPRSS11D, PREP, CFD, KLK9, GZMM, PLAT, TMPRSS13, MMP11, CTSV, LTF, HTRA3, SEC11C, PRSS45P,
AZU1, PRSS8, MASP2, PRSS42P, MMP14, IMMP1L, PCSK6, CTRB1, CTSC, MBTPS1, F7, SEC11A, KLK6, KLK11, SEC11B, PCSK1, KLK15, CELA3B, PRSS46P, PRSS48, HGFAC, MMP2, KLK10, HABP2, FAM111B,
TPSB2, CTSG, PRRG3
